Gene set: CNS disorder
Species: Homo sapiens
Database: Enrichr library DisGeNET
Set type: genes associated with a disease
Resource: https://www.disgenet.org

Genes (123):
AAVS1, ABCB1, ACHE, ADAM8, ADORA2A, ALK, APOE, APP, AQP4, ARSB, BCL2, BDNF, C5, C5AR1, CCL2, CCR5, CD19, CD34, CD46, CNR2, CNTF, COQ9, CRH, CRHBP, CSF2,
CSF3, CXCL12, CXCR3, CYP2B6, CYP2D6, DRD2, DST, EBP, EPO, ERBB2, ERCC2, ERCC3, ESR2, F2RL1, FANCB, GFAP, GLB1, GRM1, GRM3, GRM5, GTF2H1, GTF2H2, GTF2H3, GTF2H4, GTF2H5,
HLA-DRB1, HMOX1, HRH3, HSPA9, HTR2A, ICAM1, IDH2, IGF1, IGHM, IL17A, IL33, IL6, KCNA3, KCNK2, KLK6, LAMC2, LGMN, MBL2, MEF2C, MGAT1, MIR21, MME, MMP2, MOG, MST1R,
MTDH, MTR, MYOM2, NCAM1, NLRP3, NPS, NR1H2, NR1I2, NRN1, OAS2, OAS3, PARP1, PDCD10, PDXP, PLP1, PMP22, PNMA1, POMC, PPARG, PRDX5, PTHLH, RAC2, RAG1, RBM45, ROS1,
RSS, SAMHD1, SERPINA1, SERPINI1, SGSH, SLC52A1, SLC6A3, SLC6A4, SLC6A9, SMS, SOCS3, SOD2, SPP1, SST, TIMP1, TIPARP, TNF, TPPP, TTR, TXN, VIM, XPA, ZFP36
